PMC9181267-mmc5.xls-FILTERED OLD-INFvsYOUNG-INF LUN-orthofinder Human Gene Names TOPORS
Homo sapiens, Enrichr library Rummagene transcription factors

Study: PMC9181267
Set type: gene sets mined from supplementary tables of open-access papers
Resource: https://rummagene.com/

Genes (690):
PDGFA, LMF2, RIPK4, NOTCH2, AP5B1, SCD, SLC44A2, BET1, TNFRSF1B, RPL28, ANP32E, SYTL1, ABCB8, CCND1, RAB8B, SCARF2, CLN6, OPLAH, MLYCD, CCL25, CKLF, TSPAN1, SNX5, FAM149A, SCAMP4,
CSF1, MBP, FBXO6, CAPZB, LCP1, CTSF, TEP1, YBX1, RAB27B, TMEM109, SLC7A8, PNO1, ABCA5, AMIGO2, NPTN, MYO5A, RNF128, CREB3, CEBPD, RAD23B, MYH14, CRABP1, KLC3, ANXA6, GNG10,
SLC22A17, DDX46, MT-ND4L, ITGA2B, MCUB, HYAL2, VPS26A, KLHL17, GDF15, RAP1B, STAT1, MT-CO1, DHRS3, MAP3K10, RAN, WTIP, VRK3, FYB1, IRF2, MT-ND4, GRAP2, PRR15, CLDN3, PLEC, AKAP7,
IL18, DEDD2, RNF123, GALNT18, LIMS2, PPP1R16A, SDC1, CRISPLD2, GPAA1, LIMD2, DAG1, ABHD17A, SAP25, EPSTI1, FAM193B, CAMP, FKBP1A, STAB1, PALLD, KIAA2013, PON3, PARP9, MRPL42, BZW1, CIBAR1,
JUND, DQX1, CCNG1, SLC12A4, THY1, MFGE8, SKA2, SLC39A13, KNG1, AQP1, SERP1, TECR, PLVAP, SLC38A10, RSRP1, SLC4A2, LRCH4, SLC39A8, ABCA7, CLTC, CXADR, EIF1AX, PAQR7, GBP5, SOCS3,
FZD5, LDLR, CA2, SPPL3, PROK2, FGFR3, TSG101, GAA, MGST3, AP1S2, SNAP29, SNRNP70, SEC14L3, ANO1, CYP2E1, BPIFA1, HACD3, NAA80, THUMPD3, DKK3, DPT, HMGCS2, DNMT3A, CHKB, TCF4,
ARSA, CCN1, ABCC5, NAPSA, TMX2, ITGB7, SUCO, HSPG2, OAS1, ITPRIP, COL8A2, PROCR, HACL2, SLC4A3, APOOL, EFEMP1, IL11RA, PSMD14, LCN2, UBE2D2, CREB1, LMO2, RGL1, PFDN4, HHIP,
APMAP, MARVELD1, NRN1, NID1, PLEKHB1, AP2B1, MAPK6, FBLN2, EPHB4, ENAH, LUM, TUFT1, RARS1, PAIP1, P4HB, LLGL2, PCDH1, MFAP3L, MUL1, IRF3, DDOST, MEGF6, SUN1, PTEN, LCP2,
SLC34A2, PIK3AP1, RETREG3, ANGPTL4, CSPG4, KMT2B, SLC27A1, NUMA1, GPT, NAGLU, FKBP5, PIEZO1, KDF1, GPM6A, F13A1, AEBP1, TMEM263, IL17RA, SULF2, GNG2, IP6K1, ARPP19, KCNK3, LAMB3, FHL1,
NPR1, MILR1, CTSD, SLC16A3, DUSP23, MSLN, SH3BGRL, PLXNB2, SFTPB, ESYT1, CCDC167, AOPEP, MT-ATP6, PIM3, TMEM125, CRACR2B, SCNN1B, SRSF10, HNRNPA3, RUSC2, SFR1, S100A8, MEMO1, NGLY1, PRKCZ,
CAPNS1, NEDD4, FTH1, AQP5, SKAP2, MX1, RIN3, EEF1A1, TMEM259, JUNB, PPP2R5C, SYNCRIP, SEMA3G, VIM, THBS3, SPTLC1, LRRC23, VSIR, RAP1BL, UHMK1, GATM, RNF145, CLBA1, RASGEF1A, TPT1,
SLC9A8, LGI3, EXOSC9, TSSC4, ATP1B1, SPINT1, PPT1, LAMA5, DAB2, MSN, ATG2A, YIPF3, GIMAP4, JAG1, SEMA4G, ATRX, UPK1B, EGLN1, ALDH1A2, HERC6, AGT, HNRNPH3, AP2M1, NCOA4, PDCD6,
CD177, FAM171A1, ACVRL1, PHETA1, RSU1, LYSMD4, GLB1, FURIN, FOSL2, ERBB2, AGPAT2, RASGRP2, NDUFAF1, NEURL2, NFE2, MBD6, SEC22C, CBLIF, TRIQK, SUMO1, RHBDF2, CLOCK, NEO1, EFNA1, MCAM,
ALDH1A3, TIMP2, ARL2BP, PEAR1, SEMA3B, PIGR, CNRIP1, ADGRG1, SYNPO, SEMA3A, COL1A1, RARRES2, PTBP3, S100A9, CD84, ABI1, PTGS1, RFTN2, MAFB, TCIRG1, MMP15, MIDN, LRP10, CNN3, MEGF8,
IFI44, SCGB3A1, KRTCAP3, ZEB2, FAIM, S100A6, PTPRU, PGC, TRIM46, TMBIM1, NCLN, MT-ND2, CDIPT, WFS1, UCHL3, CCN2, POR, ADCY7, PLA2G4A, ZDHHC9, KCND1, IRX1, SREBF1, JPT2, PARP12,
DVL1P1, VEGFA, IGF1, SLC22A23, BCAM, PLBD2, EIF1AY, PSMD1, RASGRP3, EIF4EBP2, CDC42, RPN2, PSMD10, SCARB1, WDR3, TCN2, PELI1, EPB41L2, PCNP, OSBPL8, HDAC7, VDAC2, TRAPPC6B, RFTN1, ORAI2,
SLC2A1, OS9, IRX3, CYP4B1, PHF11, DEGS1, SMPD1, SZT2, AMOTL2, IFIT2, SEMA3F, ITGA3, TMEM98, PODN, ARHGEF16, DTX4, PLXND1, MX2, CALM1, SARAF, RPN1, ALAS2, SPTSSA, TXN, FADS3,
MOGS, ANXA5, P4HTM, CD82, ZNF703, VPS35, SELPLG, DOCK8, ATP13A1, SORL1, MFSD12, CASP1, ANKRD37, NKX2-1, EDEM2, ABCA2, CCDC50, PITPNM3, REEP5, KANK3, SLC75A1, WASHC3, ATP6V0A1, ANXA1, GGT7,
SLAMF8, NEK6, PXK, B4GALT1, SERINC2, CST6, LTF, TM4SF1, SLC4A11, ADAM15, PIGS, PEA15, LAP3, MMP9, DVL1, MTMR2, ATG3, MICOS10-NBL1, ARHGAP45, NBL1, ANKS1A, PSMD12, TMEM184A, FOXJ1, FDXR,
CCR5, ZCWPW1, MARCKSL1, SLC6A9, THSD1, COL27A1, ACTR2, OPTN, GYG1, LBR, ACKR3, MT-ND1, CASP6, GSTM5, TASL, HELZ2, MUC1, TACSTD2, NAMPT, NAB1, GAS6, LSR, CACYBP, TP53INP2, CRELD1,
DIAPH3, F11R, TOM1, SPTLC2, CFP, EEF1A1P5, SFTPD, TPT1P8, ATP2A1, TMEM208, ABTB1, EXOC5, PLBD1, ITGAL, CLEC14A, CLDN5, SFTPC, VWF, TMEM94, RWDD4, HTRA1, GSTM1, KLF2, SQLE, DAPK3,
HBEGF, TMEM86B, MT-ATP8, EGFL7, GPRC5A, MT-ND3, PCDHGC5, CLEC1B, HLTF, AIDA, TMEM63B, HMOX1, MAST3, PLTP, CLU, ENDOD1, BRCC3, TINAGL1, NPC2, FGG, MBD2, RHBDF1, SLC26A9, LAMB2, RARRES1,
CLK4, RETREG2, IFIT3, IGSF8, SHISA4, CORO1A, CLDN18, IQGAP2, CCDC148, MORF4L1, ENTPD3, SIDT2, JAK1, RUFY4, NPM1, MRC2, SEC61A1, ADA, RSPO1, MT-ND6, PKP2, SNX24, PSEN2, FGD3, LFNG,
TPCN1, VSIG2, TRIP6, MT-CO3, NREP, NMI, CLIC3, TSPAN8, PIGT, BSG, NRBP2, ALDH2, FGD4, TIAM1, RPL27, SPG7, GABARAP, IQSEC1, CLEC4E, TMEM214, HNRNPA2B1, UBA7, SERBP1, OCIAD2, GALM,
SRRM2, OLFML2A, TIMP3, PSAP, CHPF2, SLC16A11, MT-CO2, PKHD1L1, NBEAL2, MYRF, MT-CYB, LIX1L, EIF3E, PITPNA, PTP4A2, SNX3, TMEM132A, ROBO4, TNRC6C, FOXO3, RBM33, SDC4, NUCB1, SLC27A4, THOC7,
TBL2, PRSS36, MT-ND5, PCBP2, PPP1R37, RPL4, PLP2, FCRLA, ACTR3, RALA, SLC20A1, NFE2L2, PRCP, PHOSPHO1, SCNN1G, VAMP3, GANAB, ITGB4, CERS2, CHMP5, LRG1, IL17RE, PRKCSH, CCDC190, MSR1,
ZNF219, MAP3K6, ZCCHC17, GIGYF1, DR1, SPNS1, PCNX3, LIMK2, SYTL2, ANKRD44, ADAMTSL2, DYNLT3, DHCR24, SNX2, PGLYRP1, SEC24D, FMO1, USP25, POMP, PSCA, LRRN4, CD151, GNAI3, SERPINB9, DERL1,
SCGB3A2, DCHS1, TPD52L2, GPC1, DGCR2, FKBP1C, SMG5, CYBC1, RAB5C, EPS8L2, TOP1, CYCS, CETN3, PTGIS, AP3S1
